ventral head epidermis
Drosophila melanogaster, FlyBase phenotype annotations (phenotypic class, or the anatomical structure affected)

The epidermis of the ventral region of the embryonic head.

Identifier: FBbt:00015254
Parent terms: is a epidermis; is a anterior ectoderm derivative; part of embryonic head epidermis

Genes whose perturbation gives this phenotype (3):
- cno (canoe): cno<R2> PMID:21508316
- ena (enabled): ena<23> PMID:21508316
- pyd (polychaetoid): pyd<B12> PMID:21508316; pyd<ex147> PMID:21508316; pyd<ex180> PMID:21508316
